# hormone

Organism: Homo sapiens
Source: Harmonizome dataset GeneRIF Biological Term Annotations
Set type: biological term
Association: gene-biological term associations from literature-supported statements describing functions of genes
Measurement: association by literature curation

Originally referring to an endogenous compound that is formed in specialized organ or group of cells and carried to another organ or group of cells, in the same organism, upon which it has a specific regulatory function, the term is now commonly used to include non-endogenous, semi-synthetic and fully synthetic analogues of such compounds. (Chemical Entities of Biological Interest Ontology, CHEBI_24621)

Genes (583):
SRA1, ERVW-1, SLC16A2, HDAC3, CADM1, TRH, NCOR1, MTNR1B, TFPI, L3MBTL1, RAF1, NMU, FFAR2, PLA2G7, SLC12A2, CALCA, INHBA, SOCS2, ADCYAP1R1, KHSRP, WT1, IL2RG, SSTR5, LIF, IL6,
CAMK4, FST, PPP2R5D, SULT2A1, SREBF1, TRPV5, ESR2, PTHLH, NR2C2, PTPN11, NPPA, SP1, JUP, TRHR, KITLG, LEP, FAP, PDX1, ABCG5, S100G, NR1H3, REN, NEWENTRY, AVP, MLN,
HSD17B12, ANGPT2, GPHB5, AKR1D1, JMJD1C, ITPR2, SET, MSTN, RXRA, ARID1A, NR1D1, CDH3, KLF9, STAT5A, TNF, SLC6A3, CGB5, ANKH, DGKQ, HTR2A, DKK1, PIK3CG, NPSR1, PTH, AIP,
CYP19A1, STAT1, E2F1, BCAS3, RANBP9, CEBPB, GUCA2A, ENG, MC4R, RB1, GRK2, CHGA, RARG, CXCL13, NPY, VEGFA, TACR3, TBX19, FSHR, OPRM1, RUNX2, LYVE1, SOST, RAB5A, PER1,
DIO1, SLC34A1, LHB, CXCR4, FGF19, RORA, GSTP1, CSF1, NGFR, GRP, NHERF1, THRB, CDH1, CSN2, TDG, HIF1A, CYP2D6, SST, ID2, PYY, CISH, NR1I2, P2RX7, BMP7, SSTR1,
FOLH1, CYP17A1, NR3C2, INS, CREB1, THRSP, GATA4, IGF1, WFIKKN2, APOE, VAV2, GNA11, GAST, CD55, MYD88, ZMYND19, DPP4, GH1, UTS2, UCN3, RLN2, TP53, PITX2, STC1, TWIST1,
PRKAR2B, CYP1B1, FOS, S100A6, ACP5, AMH, TSHB, TBL1XR1, BCL6, MAPK1, PPARD, CRYM, ZNF764, KISS1, ANGPTL8, U2AF2, SLC15A1, MET, SERPINE1, SLC6A4, PLG, FOXO1, KIT, PROP1, ARMS2,
CLOCK, MC3R, RXRG, GATA2, PLAU, TRIP11, STAR, GNRHR, PDYN, NPR3, LHCGR, SOX3, CYP3A4, NFKB2, NGF, PRLH, SCRIB, SHBG, AXL, MTHFR, MC1R, FGF2, TWIST2, KISS1R, ENPP3,
SOS2, INSL3, DUOX1, PRKAR1A, GCM2, GOLPH3, RAB3B, NR5A2, IL6R, INHBB, ABCB1, STC2, SFRP4, FGFR4, ITGAV, FSCN1, ZAN, STAT3, GHR, ABCA1, ITGA4, CRHR2, FDX1, ACTR1A, AVPR2,
PTTG1, MIR221, CRHBP, UGT2B17, SOCS7, AZGP1, GHSR, APLN, UGT2B10, DCANP1, BRCA2, GLP2R, CTSS, PMCH, ALPL, RXFP1, ESR1, ADIPOQ, SNAP25, FGFR1, LEPQTL1, SOCS3, SLC16A10, NOS3, PROKR2,
APP, KLK3, FTO, IFNG, TLE5, RBL1, CRY1, F7, FSHB, CDK9, SFPQ, SERPINA7, RELA, BMP2, IGFBP6, EDN1, HSD11B1, KCNJ18, BMAL1, POMC, PRKCQ, FGFR3, AKT1, DAZL, AHR,
GADD45A, FASLG, SLC2A5, GH2, TOP2A, POU2F1, CYP7A1, HP, CTSK, FAM111A, NOS2, HLA-DRB1, MMP14, GSTT1, EPO, GNAQ, COL1A1, BGLAP, CTNNB1, ALB, NR4A2, ADCYAP1, KRT5, IL18, SCNN1A,
BAZ1A, HSD11B2, CTNNBIP1, IGF1R, NFKB1, NCOR2, CYP21A2, FGF1, BRAF, DIO2, UCP2, LHX3, MAPK3, ADIPOR1, TACR1, CASP3, ETV6, DGKZ, SERPINA6, PIK3CA, GHRL, CSMD3, CDK6, TBL1X, CASP8AP2,
MIR181A1, AR, PTH1R, MUC5AC, FOXF1, NFE2L2, NCOA3, SLC40A1, CTSH, SOX9, GNRH1, LIPE, COL10A1, CXCR5, NHERF2, PPM1D, POMP, CETP, REG4, IGFBP3, NCAM1, ADM, ACVR2B, THRA, PPARG,
MAP3K10, FGF10, NR0B1, ME1, MIR424, HAMP, CRHR1, PHB2, CYP27B1, GDF9, ALAS1, YWHAZ, CRP, MYC, SCD, LHX4, RAB7A, RELB, CYP1A1, OGG1, PURA, PCNA, IGFBP1, NCOA2, JAK2,
PKM, PAPPA, PREPL, GLI2, HNF4A, MUC1, DIO3, MPO, MUC5B, CHI3L1, RNLS, TGFB1, ARRB1, IL21R, MRAP2, MB, OTX2, POR, IGSF1, CTAG1B, ABCG2, DICER1, PRL, ADRB1, AURKA,
PRKCZ, PPL, TNFRSF11B, RXFP2, SCARB1, RBM28, ERBB2, PLAT, POU1F1, GDF3, GHRHR, FOXL2, NR5A1, GATA6, HLF, CLCN5, ATF4, PAK1, HNF1B, MVK, TLR4, SFRP1, RUNX1, CHRM3, ALPI,
RETN, GJA1, MITF, SRSF2, CTNND1, SAG, TG, TYRP1, MMP13, PTGS2, FSTL3, MRAP, CYTH3, CRH, UCN, UCN2, FGF7, HSD17B1, EIF4EBP1, MIR503, CASP6, POU6F1, IGFALS, SGTA, MTA1,
CCND1, MYOCD, GRPR, RARB, PHB1, TSHR, FGF8, PDIA3, GSTA3, PLCG2, BCO1, HSPD1, NR0B2, GHRH, TTR, LHX2, HESX1, HSPB1, TPO, RLN3, ITGB3, PNPLA2, NKX6-1, PRKCI, PIK3CB,
CGB3, HPGD, BRCA1, COL2A1, PGR, PPARGC1A, PDE8B, STUB1, HDAC1, CGA, F2R, ADCY6, IL1B, THY1, MED13L, NTRK1, ZNF335, CASR, FGF21, NR3C1, LRP5, MAPK7, TGFA, NR4A1, GCG,
STS, INSL5, MIR34A, MTOR, RPS6KB1, COPS2, CANX, TFF1, NAMPT, MCHR2, JUN, CYP11B2, CAV1, BMP6, ARF6, NPPB, ITGA3, SRSF1, FOXD1, RAB18, FGF23, PON1, GIPC1, DUOX2, SNAI1,
PCSK2, GNAS, IKZF1, COMT, TFAP2C, STAT5B, GSTM1, CTHRC1, PTEN, FMR1, UCP3, LEPR, CD80, MMP2, DKK4, EGFR, TNFSF11, CSNK2A1, BAG1, HDAC4, ABCG8, HMGA2, OGT, HTT, MAP2K1,
MIR21, NUP88, BCL2, MC2R, KL, PGRMC1, H3-4, CCK, CYP4A11, PRLR, KHDRBS3, CYP3A5, AMHR2, PRKDC, VDR, FOXE1, MCHR1, PTPN1, OPN1LW, CFL1, SMOC1, LIPC, GALT, HCRT, CSH1,
EGF, ETV4, SLC6A15, UBE2N, WWOX, AGT, FOXP3, MMP9
